PSMA1 (Homo sapiens): relations recorded in curated interaction databases

PSMA1 interacts with ABCD3 (BioGRID) [PMID 21988832]; ABI2 (IntAct/BioGRID) [PMID 32296183]; ABI3 (IntAct/BioGRID) [PMID 25416956]; ACACA (BioGRID) [PMID 35831314]; ACBD3 (BioGRID) [PMID 35831314]; ACOT7 (BioGRID) [PMID 35008187]; ACTB (BioGRID) [PMID 35831314]; ACTN1 (BioGRID) [PMID 21988832, 35831314]; ACTN2 (IntAct/BioGRID) [PMID 32296183]; ACTN4 (BioGRID) [PMID 35831314]; ACTR6 (IntAct) [PMID 17353931]; ADRM1 (BioGRID) [PMID 24429290, 26344197, 27114451, 34689164, 35831314]; AGR2 (IntAct/BioGRID) [PMID 32296183]; AHCYL1 (BioGRID) [PMID 35831314]; AIMP2 (IntAct/BioGRID) [PMID 29568061]; AKIRIN2 (BioGRID) [PMID 34711951]; AMBRA1 (BioGRID) [PMID 25499913]; AMFR (IntAct/BioGRID) [PMID 22119785]; ANP32A (BioGRID) [PMID 35831314]; AP3M1 (BioGRID) [PMID 22863883]; APIP (IntAct/BioGRID) [PMID 25416956]; APP (BioGRID) [PMID 21832049]; AR (BioGRID) [PMID 32814769]; ARF4 (IntAct/BioGRID) [PMID 29568061]; ARHGAP25 (BioGRID) [PMID 32203420].
PSMA1 interacts with ARHGAP39 (BioGRID) [PMID 32203420]; ATG16L1 (BioGRID) [PMID 30196744]; ATG5 (IntAct) [PMID 17353931]; ATP1A1 (BioGRID) [PMID 35681168]; ATXN1 (IntAct) [PMID 32814053]; ATXN3 (BioGRID) [PMID 30455355]; AURKA (BioGRID) [PMID 23443559, 32989298]; BANF2 (IntAct/BioGRID) [PMID 32296183]; BAP1 (BioGRID) [PMID 35446349]; BCL6 (BioGRID) [PMID 35008187]; BIRC3 (BioGRID) [PMID 30948266]; BLZF1 (IntAct/BioGRID) [PMID 25416956]; BOD1L1 (BioGRID) [PMID 35831314]; BRCA1 (BioGRID) [PMID 26831064]; BRD4 (BioGRID) [PMID 32416067]; BZW1 (BioGRID) [PMID 35831314]; C1QBP (BioGRID) [PMID 35831314]; C22orf39 (IntAct/BioGRID) [PMID 32296183]; C9orf163 (BioGRID) [PMID 33961781]; CABP5 (IntAct/BioGRID) [PMID 32296183]; CALCOCO2 (IntAct/BioGRID/HPRD) [PMID 16189514, 30886144, 32296183]; CAPN2 (BioGRID) [PMID 35831314]; CAPZA1 (BioGRID) [PMID 26344197]; CAVIN1 (BioGRID) [PMID 35831314]; CBS (IntAct/BioGRID) [PMID 25416956, 31515488].
PSMA1 interacts with CCDC102B (IntAct/BioGRID) [PMID 25416956, 32296183]; CCDC136 (BioGRID) [PMID 32296183]; CCDC85B (IntAct/BioGRID/HPRD) [PMID 16189514]; CCNF (BioGRID) [PMID 33729478, 36114006]; CCNH (IntAct/BioGRID/HPRD) [PMID 16189514, 25416956, 32296183]; CD274 (BioGRID) [PMID 32941674]; CDA (IntAct/BioGRID) [PMID 25416956]; CDC23 (IntAct/BioGRID) [PMID 29568061]; CDKN2D (IntAct/BioGRID) [PMID 32296183]; CDR2 (IntAct/BioGRID) [PMID 32296183]; CEP70 (IntAct/BioGRID) [PMID 25416956, 32296183]; CEP72 (IntAct/BioGRID) [PMID 25416956]; CFAP206 (IntAct/BioGRID) [PMID 32296183]; CFTR (IntAct/BioGRID) [PMID 26618866]; CHML (BioGRID) [PMID 26344197]; CHMP1A (IntAct/BioGRID) [PMID 32296183]; CINP (IntAct/BioGRID) [PMID 32296183]; CIP2A (BioGRID) [PMID 25833693]; CLEC16A (BioGRID) [PMID 36538041]; CLIC1 (BioGRID) [PMID 26344197]; CLIC4 (BioGRID) [PMID 26344197]; CLUH (BioGRID) [PMID 35831314]; COG4 (IntAct/BioGRID) [PMID 32296183]; COG6 (IntAct/BioGRID) [PMID 32296183]; COIL (IntAct/BioGRID/HPRD) [PMID 16713569].
PSMA1 interacts with COPB1 (BioGRID) [PMID 35831314]; COPE (BioGRID) [PMID 27684187]; COPS5 (BioGRID) [PMID 31950832]; CRX (IntAct/BioGRID) [PMID 32296183]; CSTPP1 (IntAct/BioGRID/HPRD) [PMID 16169070]; CUL1 (IntAct/BioGRID) [PMID 21145461]; CUL4B (BioGRID) [PMID 22863883]; CUL9 (BioGRID) [PMID 31343991]; CYLD (BioGRID) [PMID 27591049]; DCTD (IntAct/BioGRID) [PMID 32296183]; DCTN2 (BioGRID) [PMID 26344197, 35831314]; DCTPP1 (IntAct/BioGRID) [PMID 32296183]; DDB1 (BioGRID) [PMID 26344197, 35831314]; DDI1 (BioGRID) [PMID 27114451]; DDI2 (BioGRID) [PMID 27114451]; DDIT4L (IntAct/BioGRID) [PMID 32296183]; DEF6 (IntAct/BioGRID) [PMID 32296183]; DERL1 (BioGRID) [PMID 28137758]; DESI1 (BioGRID) [PMID 29666234]; DLEU1 (IntAct/BioGRID/HPRD) [PMID 16169070]; DNAJA2 (BioGRID) [PMID 35831314]; DPF2 (BioGRID) [PMID 28533407]; DRC12 (IntAct/BioGRID) [PMID 32296183]; DROSHA (BioGRID) [PMID 9464850]; DUSP1 (BioGRID) [PMID 28675297].
PSMA1 interacts with DUSP4 (BioGRID) [PMID 28675297]; DVL2 (BioGRID) [PMID 31340145]; DYDC1 (IntAct/BioGRID) [PMID 32296183]; DYNC1LI1 (BioGRID) [PMID 35831314]; DYNLT1 (IntAct/BioGRID) [PMID 32296183]; E2F1 (BIND) [PMID 12808131]; ECH1 (IntAct/BioGRID) [PMID 29568061]; ECPAS (BioGRID) [PMID 35271311]; EFTUD2 (BioGRID) [PMID 28515276]; EHMT2 (IntAct/BioGRID) [PMID 25416956]; EIF3B (BioGRID) [PMID 35831314]; EIF4A3 (IntAct/BioGRID) [PMID 32296183]; EMSY (IntAct/BioGRID) [PMID 32296183]; ENPP1 (BioGRID) [PMID 27226596]; EPB41 (IntAct) [PMID 17353931]; ERBB2 (IntAct/BioGRID) [PMID 31980649]; ETF1 (BioGRID) [PMID 26344197]; EXOSC4 (BioGRID) [PMID 26344197]; EXOSC5 (BioGRID) [PMID 26344197]; EXOSC6 (BioGRID) [PMID 26344197]; FAM120C (BioGRID) [PMID 29395067]; FBLN1 (IntAct/BioGRID) [PMID 29568061]; FBXO6 (BioGRID) [PMID 22268729]; FBXO7 (BioGRID) [PMID 27503909]; FBXW8 (BioGRID) [PMID 31343991].
PSMA1 interacts with FKBP8 (BioGRID) [PMID 17573772]; FNDC11 (IntAct/BioGRID) [PMID 32296183]; FOXK1 (BioGRID) [PMID 22863883]; FSBP (IntAct/BioGRID) [PMID 16189514, 19060904]; FTSJ1 (IntAct) [PMID 17353931]; GABARAPL2 (IntAct) [PMID 17353931]; GCSH (BioGRID) [PMID 26344197]; GNAI3 (IntAct/BioGRID) [PMID 29568061]; GNPTAB (IntAct/BioGRID) [PMID 25416956]; GOLGA2 (IntAct/BioGRID) [PMID 25416956, 32296183]; GOLGA6A (IntAct/BioGRID) [PMID 32296183]; GPHN (IntAct/BioGRID) [PMID 32296183]; GRPEL1 (IntAct/BioGRID) [PMID 29568061]; GSDMD (IntAct/BioGRID) [PMID 32296183]; GUCD1 (IntAct/BioGRID) [PMID 32296183]; H2AZ2 (BioGRID) [PMID 35831314]; HADH (BioGRID) [PMID 26344197]; HAGH (IntAct/BioGRID) [PMID 29568061]; HAX1 (BioGRID) [PMID 32877691]; HDAC2 (BioGRID) [PMID 35831314]; HEXIM1 (BioGRID) [PMID 29845934]; HEXIM2 (IntAct/BioGRID) [PMID 32296183]; HLA-B (IntAct) [PMID 17353931]; HMGB1 (IntAct/BioGRID) [PMID 32203420, 35831314]; HNF4A (BIND) [PMID 14988562].
PSMA1 interacts with HNRNPL (BioGRID) [PMID 28611215]; HOMER3 (IntAct/BioGRID) [PMID 25416956, 32296183]; HOMEZ (BioGRID) [PMID 32296183]; HOOK2 (IntAct/BioGRID) [PMID 32296183]; HOXC11 (IntAct/BioGRID) [PMID 32296183]; HSD17B14 (IntAct/BioGRID) [PMID 19060904, 31515488]; HSF2BP (IntAct/BioGRID) [PMID 32296183]; HSP90B1 (BioGRID) [PMID 35831314]; HSPA8 (BioGRID) [PMID 27684187, 32687490]; HTT (IntAct/BioGRID) [PMID 32814053, 35831314]; HUWE1 (BioGRID) [PMID 25147182]; HYOU1 (IntAct/BioGRID) [PMID 29568061]; IFI44L (IntAct/BioGRID) [PMID 30833792]; IFT20 (IntAct/BioGRID) [PMID 25416956]; IKBKE (IntAct) [PMID 17353931]; IKZF1 (IntAct/BioGRID) [PMID 25416956]; IKZF3 (IntAct/BioGRID) [PMID 25416956]; INO80E (IntAct/BioGRID) [PMID 25416956]; IPO13 (IntAct/BioGRID) [PMID 32296183]; IPO9 (BioGRID) [PMID 35831314]; IQCB1 (IntAct/BioGRID) [PMID 21565611]; IQGAP1 (BioGRID) [PMID 22863883, 35831314]; ISG15 (BioGRID) [PMID 34599178]; ITGA4 (BioGRID) [PMID 22623428]; KAZN (IntAct/BioGRID) [PMID 32296183].
PSMA1 interacts with KCTD1 (IntAct/BioGRID) [PMID 25416956]; KCTD13 (IntAct/BioGRID) [PMID 32296183]; KCTD17 (IntAct/BioGRID/HPRD) [PMID 16189514]; KCTD6 (IntAct/BioGRID) [PMID 32296183]; KCTD7 (IntAct/BioGRID) [PMID 32296183]; KCTD9 (IntAct/BioGRID) [PMID 25416956, 32296183]; KDM6B (BioGRID) [PMID 30224337]; KHDRBS3 (IntAct/BioGRID) [PMID 32296183]; KIF14 (BioGRID) [PMID 31586073]; KIF23 (BioGRID) [PMID 31586073]; KLC1 (BioGRID) [PMID 35831314]; KLF15 (IntAct/BioGRID) [PMID 35140242]; KLF16 (IntAct/BioGRID) [PMID 35140242]; KLF8 (IntAct/BioGRID) [PMID 35140242]; KRAS (BioGRID) [PMID 27684187]; KRT13 (IntAct/BioGRID) [PMID 32296183]; KRT15 (IntAct/BioGRID/HPRD) [PMID 16189514, 25416956]; KRT19 (IntAct/BioGRID) [PMID 32296183]; KRT31 (IntAct/BioGRID) [PMID 25416956]; KRT34 (IntAct/BioGRID) [PMID 32296183]; KRT37 (IntAct/BioGRID) [PMID 32296183]; KRT38 (IntAct/BioGRID) [PMID 25416956, 32296183]; KRT40 (IntAct/BioGRID) [PMID 25416956]; KRTAP1-1 (IntAct/BioGRID) [PMID 32296183]; KRTAP1-3 (IntAct/BioGRID) [PMID 32296183].
PSMA1 interacts with KRTAP4-1 (IntAct/BioGRID) [PMID 32296183]; KRTAP5-9 (IntAct/BioGRID) [PMID 25416956, 32296183]; KRTAP6-3 (BioGRID) [PMID 32296183]; KTN1 (BioGRID) [PMID 34689164]; LDB1 (BioGRID) [PMID 21988832]; LDOC1 (IntAct/BioGRID) [PMID 19060904, 25416956, 32296183]; LINC00632 (BioGRID) [PMID 36527092]; LMBR1L (BioGRID) [PMID 31073040]; LMO2 (IntAct/BioGRID) [PMID 32296183]; LONRF1 (IntAct/BioGRID) [PMID 32296183]; LRPPRC (BioGRID) [PMID 35831314]; LRRC47 (BioGRID) [PMID 22863883]; LRRK2 (IntAct/BioGRID) [PMID 31046837]; LZTFL1 (IntAct/BioGRID) [PMID 32296183]; LZTS1 (IntAct/BioGRID) [PMID 32296183]; LZTS2 (IntAct/BioGRID) [PMID 25416956]; MAD1L1 (IntAct/BioGRID) [PMID 25416956]; MAF (BioGRID) [PMID 32842143]; MAFB (BioGRID) [PMID 31822558]; MAP1B (BioGRID) [PMID 35777956]; MAP1LC3A (BioGRID) [PMID 30647813]; MAP2K1 (BioGRID) [PMID 27684187]; MAPK1 (IntAct/BioGRID) [PMID 32296183]; MAPRE1 (IntAct/BioGRID) [PMID 25416956, 32296183]; MAPRE3 (IntAct/BioGRID) [PMID 21516116, 25416956].
PSMA1 interacts with MAPT (IntAct) [PMID 26269332, 35063084]; MAX (BIND) [PMID 12808131]; MBL2 (BioGRID) [PMID 33961781]; MCC (IntAct) [PMID 17353931]; MCM6 (IntAct/BioGRID/HPRD) [PMID 16189514]; MDH2 (BioGRID) [PMID 36527092]; MFN2 (BioGRID) [PMID 32877691]; MID1 (BioGRID) [PMID 26748699]; MID2 (IntAct/BioGRID) [PMID 25416956, 32296183]; MIEF1 (IntAct/BioGRID) [PMID 32296183]; MKNK2 (IntAct/BioGRID) [PMID 32296183]; MKRN3 (IntAct/BioGRID) [PMID 25416956, 32296183]; MLH1 (IntAct/BioGRID) [PMID 25416956, 29892012, 31515488]; MPG (IntAct) [PMID 17353931]; MPRIP (IntAct/BioGRID) [PMID 29568061]; MRFAP1L1 (IntAct/BioGRID) [PMID 21516116, 25416956]; MSANTD4 (IntAct/BioGRID) [PMID 32296183]; MT-CO2 (BioGRID) [PMID 21988832]; MTUS2 (IntAct/BioGRID) [PMID 19060904, 21516116, 25416956, 32296183]; MYC (BIND/IntAct/BioGRID) [PMID 12808131, 17314511, 26496610, 29467282, 36424410, 36708875]; MYH10 (IntAct/BioGRID) [PMID 29568061]; MYH14 (IntAct/BioGRID) [PMID 29568061, 35831314]; MYH9 (BioGRID) [PMID 35831314]; MYL6 (BioGRID) [PMID 35831314]; MYO1B (IntAct/BioGRID) [PMID 29568061].
PSMA1 interacts with MYO1C (IntAct/BioGRID) [PMID 29568061]; MYO1D (IntAct/BioGRID) [PMID 29568061]; MYO6 (IntAct/BioGRID) [PMID 29568061]; NAB2 (IntAct/BioGRID) [PMID 32296183]; NBPF19 (BioGRID) [PMID 32296183]; NBR1 (BioGRID) [PMID 33545068]; NCBP1 (BioGRID) [PMID 35831314]; NECAB2 (BioGRID/HPRD) [PMID 16189514]; NEDD8 (BioGRID) [PMID 16503656]; NEK4 (IntAct/BioGRID) [PMID 25798074]; NELFE (BioGRID) [PMID 26344197]; NFKBIA (BioGRID) [PMID 23393163, 32912968]; NFX1 (BioGRID) [PMID 31059266]; NHLRC2 (BioGRID) [PMID 31594818]; NINL (BioGRID) [PMID 26485645]; NME7 (IntAct/BioGRID) [PMID 32296183]; NMI (IntAct/BioGRID/HPRD) [PMID 16189514]; NOP53 (BioGRID) [PMID 24923447]; NOS2 (BioGRID) [PMID 23438482]; NOTCH2NLA (IntAct/BioGRID) [PMID 25416956, 32296183]; NOTCH2NLC (IntAct) [PMID 32296183]; NOTCH3 (BioGRID) [PMID 17292860]; NTRK1 (BioGRID) [PMID 25921289]; NUCKS1 (BioGRID) [PMID 35271311]; NUP43 (BioGRID) [PMID 32344865].
PSMA1 interacts with OBSL1 (BioGRID) [PMID 31343991]; ONECUT1 (BIND) [PMID 14988562]; OTUB1 (IntAct/BioGRID) [PMID 29568061]; P4HA1 (BioGRID) [PMID 35831314]; PAAF1 (BioGRID) [PMID 15831487, 35831314]; PAK2 (IntAct) [PMID 17353931]; PARD6B (BioGRID) [PMID 35831314]; PBK (BioGRID) [PMID 35831314]; PCBD1 (IntAct/BioGRID) [PMID 32296183]; PCYT2 (IntAct/BioGRID) [PMID 32296183]; PICK1 (IntAct/BioGRID) [PMID 32296183]; PIH1D1 (BioGRID) [PMID 28515276]; PLCH1 (BioGRID) [PMID 35831314]; PLEKHA4 (BioGRID) [PMID 31091453]; PLK1 (BioGRID/HPRD) [PMID 11205743]; PM20D2 (IntAct/BioGRID) [PMID 32296183]; PNMA1 (IntAct/BioGRID) [PMID 25416956, 32296183]; PNMA2 (IntAct/BioGRID) [PMID 25416956, 31515488]; PNMA5 (IntAct/BioGRID) [PMID 25416956]; POLR1C (IntAct/BioGRID) [PMID 32296183]; POMP (IntAct/BioGRID/HPRD) [PMID 17948026, 26186194, 28514442, 29568061, 33961781, 35271311]; PPCDC (IntAct/BioGRID) [PMID 21516116]; PPIL3 (BioGRID) [PMID 22939629]; PPL (BioGRID) [PMID 26344197]; PPM1G (BioGRID) [PMID 22939629].
PSMA1 interacts with PPP2R1A (BioGRID) [PMID 35831314]; PPP4R2 (BioGRID) [PMID 22863883]; PPP6C (BioGRID) [PMID 27684187]; PPP6R3 (BioGRID) [PMID 35831314]; PRDM14 (IntAct/BioGRID) [PMID 25416956]; PRIMPOL (IntAct/BioGRID) [PMID 32296183]; PRKN (IntAct/BioGRID) [PMID 12150907, 23503661, 32814053, 35256949]; PRMT5 (BioGRID) [PMID 35831314]; PRPF4 (BioGRID) [PMID 35831314]; PRPH (IntAct/BioGRID) [PMID 32296183]; PSMA2 (IntAct/DIP/BioGRID/HPRD) [PMID 7811265, 10983987, 12376572, 14733938, 15225636, 15887188 and 17 more]; PSMA3 (IntAct/DIP/BioGRID/HPRD) [PMID 7811265, 9311996, 9451443, 12376572, 15225636, 15887188 and 18 more]; PSMA4 (IntAct/DIP/BioGRID) [PMID 9311996, 14733938, 15225636, 22863883, 22939629, 25599644 and 10 more]; PSMA5 (IntAct/DIP/BioGRID/HPRD) [PMID 7811265, 9464850, 12376572, 15225636, 15887188, 17948026 and 13 more]; PSMA6 (IntAct/DIP/BioGRID/HPRD) [PMID 7811265, 10983987, 14733938, 15225636, 15887188, 17948026 and 11 more]; PSMA7 (IntAct/DIP/BioGRID/HPRD) [PMID 7811265, 9464850, 12376572, 14733938, 15225636, 15887188 and 14 more]; PSMA8 (BioGRID) [PMID 22939629, 26344197, 33961781]; PSMB1 (IntAct/DIP/BioGRID/HPRD) [PMID 7811265, 12376572, 15887188, 22863883, 22939629, 25599644 and 12 more]; PSMB10 (IntAct/BioGRID/HPRD) [PMID 14733938, 15887188, 17506986, 17948026, 33961781, 35831314]; PSMB2 (IntAct/DIP/BioGRID/HPRD) [PMID 7811265, 12376572, 14733938, 15887188, 17506986, 17948026 and 12 more]; PSMB3 (IntAct/DIP/BioGRID/HPRD) [PMID 7811265, 12376572, 15887188, 17948026, 22863883, 22939629 and 10 more]; PSMB4 (IntAct/DIP/BioGRID/HPRD) [PMID 7811265, 12376572, 15887188, 17948026, 22863883, 22939629 and 10 more]; PSMB5 (IntAct/DIP/BioGRID/HPRD) [PMID 7811265, 12376572, 14733938, 22863883, 22939629, 25599644 and 8 more]; PSMB6 (IntAct/DIP/BioGRID/HPRD) [PMID 7811265, 12376572, 15887188, 17948026, 22863883, 22939629 and 8 more]; PSMB7 (IntAct/DIP/BioGRID/HPRD) [PMID 7811265, 12376572, 15887188, 22863883, 22939629, 25599644 and 9 more].
PSMA1 interacts with PSMB8 (IntAct/BioGRID/HPRD) [PMID 7811265, 8206875, 15887188, 22863883, 22939629, 26344197 and 3 more]; PSMB9 (IntAct/BioGRID/HPRD) [PMID 7811265, 8206875, 15887188, 17948026, 26186194, 28514442 and 2 more]; PSMC1 (IntAct/BioGRID) [PMID 19490896, 22939629, 26344197, 27342858, 29636472, 30479383 and 2 more]; PSMC2 (IntAct/BioGRID) [PMID 19490896, 21733848, 22939629, 26344197, 27342858, 29636472 and 3 more]; PSMC3 (IntAct/BioGRID) [PMID 19490896, 22939629, 26344197, 27342858, 29636472, 30254168 and 3 more]; PSMC4 (IntAct/BioGRID) [PMID 19490896, 22939629, 26344197, 27342858, 29636472, 30479383 and 2 more]; PSMC5 (IntAct/BioGRID) [PMID 10799514, 15831487, 19490896, 22939629, 26344197, 27342858 and 4 more]; PSMC6 (IntAct/BioGRID) [PMID 19490896, 22939629, 26344197, 27342858, 29636472, 30479383 and 1 more]; PSMD1 (IntAct/BioGRID) [PMID 19490896, 22939629, 26344197, 29636472, 30479383, 35271311 and 1 more]; PSMD10 (BioGRID) [PMID 35831314]; PSMD11 (IntAct/BioGRID) [PMID 22939629, 26344197, 29636472, 30254168, 30479383, 35271311 and 1 more]; PSMD12 (IntAct/BioGRID) [PMID 22939629, 26344197, 29636472, 30479383, 35271311, 35831314]; PSMD13 (IntAct/BioGRID) [PMID 17353931, 22939629, 26344197, 29636472, 30479383, 35271311 and 1 more]; PSMD14 (IntAct/BioGRID) [PMID 17323924, 21733848, 22939629, 24429290, 26344197, 26496610 and 6 more]; PSMD2 (IntAct/BioGRID) [PMID 19490896, 21733848, 22939629, 26344197, 29636472, 30479383 and 2 more]; PSMD3 (IntAct/BioGRID) [PMID 22939629, 26344197, 29636472, 30479383, 35271311, 35831314]; PSMD4 (IntAct/BioGRID) [PMID 22939629, 24429290, 26344197, 27114451, 29636472, 30254168 and 3 more]; PSMD5 (BioGRID) [PMID 22939629, 26344197, 35831314]; PSMD6 (IntAct/BioGRID) [PMID 17353931, 22939629, 26186194, 26344197, 29636472, 30479383 and 2 more]; PSMD7 (IntAct/BioGRID) [PMID 19349280, 19490896, 22939629, 26344197, 29636472, 30479383 and 1 more]; PSMD8 (IntAct/BioGRID) [PMID 22939629, 26344197, 29636472, 30479383, 35831314]; PSMD9 (BioGRID) [PMID 35831314]; PSME1 (IntAct/BioGRID) [PMID 10799514, 22939629, 24429290, 26186194, 28514442, 29568061 and 3 more]; PSME2 (IntAct/BioGRID) [PMID 22939629, 26186194, 28514442, 29568061, 33961781, 35831314]; PSME3 (BioGRID) [PMID 22939629, 26186194, 29934401, 35271311, 35831314].
PSMA1 interacts with PSME3IP1 (BioGRID) [PMID 26186194, 26344197, 33961781, 35271311]; PSME4 (IntAct/BioGRID) [PMID 26186194, 26344197, 28514442, 33961781, 35271311]; PSMF1 (IntAct/BioGRID) [PMID 26186194, 28514442, 33961781]; PSMG1 (IntAct/BioGRID) [PMID 26186194, 28514442, 29568061, 33961781, 35271311]; PSMG2 (IntAct/BioGRID) [PMID 26186194, 26344197, 28514442, 29568061, 33961781]; PSMG3 (IntAct/BioGRID) [PMID 26186194, 28514442, 29568061, 33961781]; PSMG4 (IntAct/BioGRID) [PMID 26186194, 28514442, 29568061, 33961781]; PTCH1 (BioGRID) [PMID 26885983]; PTMA (BioGRID) [PMID 22939629, 35831314]; PTPN2 (BioGRID) [PMID 28675297]; RAB1B (IntAct/BioGRID) [PMID 29568061]; RABGAP1 (BioGRID) [PMID 35831314]; RAD23A (BioGRID) [PMID 19013454]; RAD23B (BioGRID) [PMID 27114451]; RAD54B (IntAct/BioGRID/HPRD) [PMID 16189514, 19060904]; RBBP7 (BioGRID) [PMID 35831314]; RBCK1 (IntAct/BioGRID) [PMID 32296183]; RBM28 (IntAct/BioGRID) [PMID 29568061]; RBM8A (BioGRID) [PMID 35831314]; RECQL4 (BioGRID) [PMID 29229926]; REL (IntAct/BioGRID) [PMID 25416956]; RFC2 (IntAct/BioGRID) [PMID 32296183]; RGS19 (IntAct/BioGRID) [PMID 32296183]; RITA1 (BioGRID) [PMID 35701858]; RNF157 (BioGRID) [PMID 28655764].
PSMA1 interacts with RNF43 (BioGRID) [PMID 35676246]; RNH1 (BioGRID) [PMID 35831314]; RO60 (BioGRID) [PMID 35831314]; ROPN1 (IntAct/BioGRID) [PMID 25416956, 32296183]; RPP38 (BioGRID) [PMID 22863883]; RPS10 (BioGRID) [PMID 35831314]; RPS27A (BioGRID) [PMID 35271311]; RPTOR (BioGRID) [PMID 25940091]; RUVBL2 (BioGRID) [PMID 35831314]; S100A4 (BioGRID) [PMID 22939629]; SAT1 (IntAct/BioGRID) [PMID 32296183]; SEC16A (IntAct/BioGRID) [PMID 29568061]; SEC23A (BioGRID) [PMID 22939629]; SEM1 (IntAct) [PMID 30479383]; SFMBT1 (BioGRID) [PMID 21988832]; SH3BGRL (BioGRID) [PMID 22939629]; SH3BP4 (IntAct/BioGRID) [PMID 18654987]; SH3GLB1 (IntAct/BioGRID) [PMID 25416956]; SHARPIN (BioGRID) [PMID 28775156]; SKP1 (IntAct/BioGRID) [PMID 27705803]; SLC16A11 (IntAct) [PMID 28666119]; SLF2 (IntAct/BioGRID) [PMID 32296183]; SLK (BioGRID) [PMID 35831314]; SLX1A (IntAct/BioGRID) [PMID 19596235]; SLX1B (IntAct/BioGRID) [PMID 19596235].
PSMA1 interacts with SMC3 (IntAct/BioGRID) [PMID 29568061]; SOX2 (BioGRID) [PMID 34732716]; SPAG9 (BioGRID) [PMID 35831314]; SPDEF (IntAct/BioGRID) [PMID 32296183]; SRP14 (BioGRID) [PMID 35831314]; SRSF2 (BioGRID) [PMID 22939629]; SSX2IP (IntAct/BioGRID) [PMID 25416956]; SUGT1 (BioGRID) [PMID 22939629]; SYVN1 (IntAct/BioGRID) [PMID 22119785]; TAF1 (BIND) [PMID 12808131]; TCF12 (IntAct/BioGRID) [PMID 25416956, 31515488]; TCF4 (IntAct/BioGRID) [PMID 25416956]; TDO2 (IntAct/BioGRID) [PMID 25416956]; TEKT4 (IntAct/BioGRID) [PMID 32296183]; TENT5C (BioGRID) [PMID 32963011]; TFE3 (IntAct) [PMID 17353931]; TGFB1 (BioGRID) [PMID 27684187]; TMOD3 (IntAct/BioGRID) [PMID 26344197, 29568061]; TNFAIP1 (IntAct/BioGRID) [PMID 25416956]; TNIK (IntAct) [PMID 17353931]; TNR (IntAct/BioGRID) [PMID 25416956]; TP53 (BioGRID) [PMID 35831314]; TPM1 (BioGRID) [PMID 35831314]; TPM4 (BioGRID) [PMID 26344197, 35831314]; TRAF1 (IntAct/BioGRID) [PMID 25416956].
PSMA1 interacts with TRAF5 (IntAct/BioGRID) [PMID 32296183]; TRAF6 (IntAct) [PMID 14743216, 17353931]; TRIM10 (IntAct/BioGRID) [PMID 25416956, 31515488]; TRIM14 (BioGRID) [PMID 29053956]; TRIM23 (IntAct/BioGRID) [PMID 19060904, 25416956, 30886144]; TRIM26 (BioGRID) [PMID 33869196]; TRIM27 (IntAct/BioGRID) [PMID 25416956, 32296183]; TRIM42 (IntAct/BioGRID) [PMID 25416956]; TRIM54 (IntAct/BioGRID) [PMID 30886144, 32296183]; TRIM67 (BioGRID) [PMID 36215168]; TSC22D4 (IntAct/BioGRID/HPRD) [PMID 16189514]; TUBB4B (BioGRID) [PMID 22939629, 35831314]; TUBGCP3 (BioGRID) [PMID 23443559]; TXNIP (BioGRID) [PMID 29378950]; TXNL1 (BioGRID) [PMID 19349280, 35831314]; U2AF2 (BioGRID) [PMID 26344197]; UBA2 (BioGRID) [PMID 26344197]; UBA52 (BioGRID) [PMID 35271311]; UBA6 (BioGRID) [PMID 35831314]; UBB (IntAct/BioGRID) [PMID 30479383, 35271311]; UBC (BioGRID) [PMID 16196087, 35271311]; UBE2O (BioGRID) [PMID 36273042]; UBE3A (BioGRID/HPRD) [PMID 10983987, 22645313, 29426014, 30257870, 35831314]; UBE3C (BioGRID) [PMID 35271311]; UBQLN1 (BioGRID/HPRD) [PMID 10983987, 27114451].
PSMA1 interacts with UBQLN2 (BioGRID/HPRD) [PMID 10983987, 27114451, 35831314]; UBQLN4 (BioGRID) [PMID 29666234]; UBXN1 (BioGRID) [PMID 26389662]; UBXN11 (IntAct/BioGRID) [PMID 25416956, 32296183]; UCHL5 (IntAct/BioGRID) [PMID 18922472, 19490896, 26344197, 34761751, 35271311]; UNKL (BioGRID) [PMID 32460013]; USP11 (BioGRID) [PMID 35831314]; USP14 (BioGRID) [PMID 30425250, 31901637]; USP15 (BioGRID) [PMID 28276505]; UTRN (BioGRID) [PMID 35831314]; VCAM1 (IntAct) [PMID 22623428]; VCP (IntAct/BioGRID) [PMID 23393163, 25416956, 32296183, 35831314]; VIM (IntAct/BioGRID/HPRD) [PMID 16189514, 35831314]; VIRMA (BioGRID) [PMID 29507755]; VMAC (IntAct/BioGRID) [PMID 32296183]; WDR11 (BioGRID) [PMID 26344197]; WDR5 (BioGRID) [PMID 33022573]; WTAP (IntAct/BioGRID) [PMID 32296183]; WWTR1 (BioGRID) [PMID 36424389]; XPOT (BioGRID) [PMID 35831314]; YES1 (IntAct/BioGRID) [PMID 29568061]; YPEL5 (IntAct/BioGRID) [PMID 32296183]; YWHAE (BioGRID) [PMID 35831314]; ZCCHC8 (BioGRID) [PMID 22939629]; ZFAND1 (BioGRID) [PMID 29804830].
PSMA1 interacts with ZFAND5 (BioGRID) [PMID 30254168]; ZMYND19 (IntAct/BioGRID) [PMID 32296183]; ZNF197 (HPRD) [PMID 7811265, 12376572, 15225636, 15887188, 17948026]; ZNF598 (BioGRID) [PMID 28685749]; ZRANB1 (BioGRID) [PMID 35944360]; ZRANB2 (BioGRID) [PMID 22939629]; ZUP1 (BioGRID) [PMID 29563501].
PSMA1 is in a complex with ACTB (CORUM) [PMID 29106904]; ADRM1 (IntAct) [PMID 14681455, 19489727, 29636472]; ANP32A (CORUM) [PMID 29106904]; C1QBP (CORUM) [PMID 29106904]; PSMA2 (IntAct/CORUM) [PMID 7811265, 10983987, 11676531, 11812135, 14681455, 19489727 and 1 more]; PSMA3 (IntAct/CORUM) [PMID 7811265, 11676531, 11812135, 14681455, 19489727, 29636472]; PSMA4 (IntAct/CORUM) [PMID 7811265, 11676531, 11812135, 14681455, 19489727, 29636472]; PSMA5 (IntAct/CORUM) [PMID 7811265, 11676531, 11812135, 14681455, 19489727, 29636472]; PSMA6 (IntAct/CORUM) [PMID 7811265, 10983987, 11676531, 11812135, 14681455, 19489727 and 1 more]; PSMA7 (IntAct/CORUM) [PMID 7811265, 11676531, 11812135, 14681455, 19489727, 29636472]; PSMB1 (IntAct/CORUM) [PMID 7811265, 11676531, 11812135, 14681455, 19489727, 29636472]; PSMB2 (IntAct/CORUM) [PMID 7811265, 11676531, 11812135, 14681455, 19489727, 29636472]; PSMB3 (IntAct/CORUM) [PMID 7811265, 11676531, 11812135, 14681455, 19489727, 29636472]; PSMB4 (IntAct/CORUM) [PMID 7811265, 11676531, 11812135, 14681455, 19489727, 29636472]; PSMB5 (IntAct/CORUM) [PMID 7811265, 11676531, 11812135, 14681455, 19489727, 29636472]; PSMB6 (IntAct/CORUM) [PMID 7811265, 11676531, 11812135, 14681455, 19489727, 29636472]; PSMB7 (IntAct/CORUM) [PMID 7811265, 11676531, 11812135, 14681455, 19489727, 29636472]; PSMC1 (IntAct/CORUM) [PMID 11676531, 11812135, 14681455, 19489727, 29636472]; PSMC2 (IntAct/CORUM) [PMID 11676531, 11812135, 14681455, 19489727, 29636472]; PSMC3 (IntAct/CORUM) [PMID 11676531, 11812135, 14681455, 19489727, 29636472]; PSMC4 (IntAct/CORUM) [PMID 11676531, 11812135, 14681455, 19489727, 29636472]; PSMC5 (IntAct/CORUM) [PMID 11676531, 11812135, 14681455, 19489727, 29636472]; PSMC6 (IntAct/CORUM) [PMID 11676531, 11812135, 14681455, 19489727, 29636472]; PSMD1 (IntAct/CORUM) [PMID 11676531, 14681455, 19489727, 29636472]; PSMD10 (CORUM) [PMID 11676531].
PSMA1 is in a complex with PSMD11 (IntAct/CORUM) [PMID 11676531, 14681455, 19489727, 29636472]; PSMD12 (IntAct/CORUM) [PMID 11676531, 14681455, 19489727, 29636472]; PSMD13 (IntAct/CORUM) [PMID 11676531, 11812135, 14681455, 19489727, 29636472]; PSMD14 (IntAct/CORUM) [PMID 11676531, 14681455, 19489727, 29636472]; PSMD2 (IntAct/CORUM) [PMID 11676531, 14681455, 19489727, 29636472]; PSMD3 (IntAct/CORUM) [PMID 11676531, 14681455, 19489727, 29636472]; PSMD4 (IntAct/CORUM) [PMID 11676531, 11812135, 14681455, 19489727, 29636472]; PSMD5 (CORUM) [PMID 11676531]; PSMD6 (IntAct/CORUM) [PMID 11676531, 14681455, 19489727, 29636472]; PSMD7 (IntAct/CORUM) [PMID 11676531, 14681455, 19489727, 29636472]; PSMD8 (IntAct/CORUM) [PMID 11676531, 14681455, 19489727, 29636472]; PSMD9 (CORUM) [PMID 11676531]; PSME1 (CORUM) [PMID 11676531]; PSME2 (CORUM) [PMID 11676531]; PSME3 (CORUM) [PMID 7811265]; PTMA (CORUM) [PMID 29106904]; SEM1 (IntAct) [PMID 14681455, 19489727, 29636472]; SLC25A3 (CORUM) [PMID 29106904]; UBE3A (CORUM) [PMID 10983987]; UBQLN1 (CORUM) [PMID 10983987]; UBQLN2 (CORUM) [PMID 10983987].